Organism: Homo sapiens
Source: Rat Genome Database Pathway Ontology annotations
Evidence codes: EXP inferred from experiment

Genes annotated directly: EXP from SMPDB (4):
- CYP1A2 (cytochrome P450 family 1 subfamily A member 2)
- CYP2C19 (cytochrome P450 family 2 subfamily C member 19)
- CYP2D6 (cytochrome P450 family 2 subfamily D member 6 (gene/pseudogene))
- CYP3A4 (cytochrome P450 family 3 subfamily A member 4)

Pathway: clomipramine pharmacokinetics pathway
The pathway of processing - absorption, distribution, metabolism or elimination - of clomipramine. Genetic variations can result in changes in the availability of the drug.
Identifier: PW:0002386
Parent terms: is a clomipramine drug pathway
